# ATF2 (activating transcription factor 2)

Organism: Homo sapiens
Source: ChEA3 tissue library, prostate
Content: genes co-expressed with the factor in samples of this tissue

Co-expressed genes (300):
MARCHF7, STAM2, UBR3, ALS2, WDFY1, AZI2, DCAF17, CCNT2, SOCS5, EPC2, PPP4R3B, SF3B1, ORMDL1, SRBD1, RPE, LNPK, PTPN4, ZNF197, SACM1L, SPAST, TSLIG2, SP3, OXNAD1, PPP1CB, WDR48,
TRIP12, MAP4K3, ARL5A, TAF1B, PUM2, SPOPL, RAB5A, PIGF, TIA1, YPEL5, STRN, CRIPT, ZNF860, WDSUB1, RBM45, TANK, RMDN2, FOXN2, VCPIP1, ANKAR, MAP3K2, TBC1D23, DNAJC27, PIK3CA, HTR2B,
ATL2, TTC32, VAMP4, SCRN3, CAPN7, UBXN4, STK17B, NDUFAF7, ERO1B, ZNF501, CAB39, VRK2, UBE2FP1, WDR35, RAB3GAP1, RP11-629F19.1, FBXO11, GTF3C3, EIF2AK3, ITGAV, EML4, RP11-289A15.1, SEPTIN10, AC012513.4, SLC35F5,
MEMO1, PDCD6IP, ERICH2, RHOQ, HNRNPLL, TNFAIP6, ARL8B, FAM117B, MAP3K19, SPAG16, MTHFD2L, SOS1, ZNG1B, ACVR2A, MOB1A, CATSPERT, RP11-311B14.1, PREPL, MCEE, ZNF35, ETAA1, PPP1R21, PRKD3, GCKR, AFTPH,
ERLEC1, GGNBP1, CCDC39, PP2D1, THUMPD2, PEX13, CCRL2, DPH3, DNAJC19P5, MTX2, PMS1, GFPT1, NCKAP1, ESPNL, SLC30A6, HIBCH, CALM2, VPS54, RP11-479F13.1, RP13-1056D16.2, UBE2D3P2, EPB41L5, CLASP2, CMTM6, SNRK,
CCR3, POLHP1, EEF1B2P7, RFX8, RAB8B, FAM194C, RPL21P32, RP11-586E1.1, AC007256.5, MTND5P27, HEATR5B, COX6CP14, RP11-739N20.3, RNF149, HOXD3, MTND5P14, LIMS4, RP11-724O16.1, GPR55, MTND5P18, AC108463.2, ZPBP2, ANKRD28, AC094019.4, RP11-366M4.11,
MATN3, TASOR, GMCL1P2, MTND4P26, PPP2R3A, CDKL4, HOXD4, RP11-608O8.2, MTND3P2, AC017078.1, SUMO1, CRBN, HOXD1, PJVK, TPMTP2, NAB1, CPO, RP11-537E18.1, CAMKMT, PRKRA, CLEC4F, NBAS, CXCR2P1, IL18R1, RP11-426K3.1,
NLRC4, FAM228A, MTND6P24, FCRLA, MTND5P35, FANCL, AC079807.3, NR1D2, MTATP6P26, IQCF1, VWC2L, FTOP1, MTCO3P43, LCE5A, KRT8P15, ICOS, SPMIP3, AP000705.8, AC064836.3, MTCO2P17, PPP2R2DP1, AC006461.2, REV1, MTCO2P16, MTCO3P17,
ADGRF3, RP11-27M5.1, CLOCK, MTND5P30, RP11-690I21.1, NDUFAF4P3, ABCG8, AC073069.2, NECAP1P2, SULT1C2P2, NRIP1, HNMT, LYG1, C2orf66, MTATP6P16, CREB1, DHX57, OR2L13, CTD-2342N23.2, MTND3P17, SEC13P1, RP11-488L18.3, MYL6BP1, AGPS-DT, QPCT,
SNX18P4, MTATP6P17, FUCA1P1, PTGES3P2, AC067945.3, EFR3A, RBM27, SLC22A13, AC092798.2, CATSPERE, M1AP, XXCOS-LUCA11.5, RP11-815I22.1, PGAM1P4, LYG2, AC009303.3, HOXD8, RP11-55K22.2, CIMIP6, BZW1, RP11-466F5.4, RP11-365O16.5, IL19, BMP2K, QTMAN,
RDH14, LY75, AC009336.19, RP11-341N2.5, ADORA2BP1, RP11-565J7.1, MIX23P3, SAP18P3, AC073410.1, MTND4LP14, ECEL1, TENT2, AC066692.3, SLC22A14, ZNF502, RASA2, AC013399.3, OR7E28P, TRIM67, BACH1, RPSAP18, CMC1, DNAJC10, RPL23AP92, RPL23AP36,
ASXL2, RP4-775D17.1, DYNLT3P2, AC007559.1, AC074290.1, AC114760.1, CTD-2272D18.2, AC083855.5, CLK1, CCR9, TAF13P2, MTCO1P54, RP11-6C10.1, AC097359.2, RPS29P6, AC006994.1, RPL36AP13, MKRN2, PHOSPHO2, AC110754.3, RP11-32P22.1, LEFTY1, RP4-612B18.1, CHN1, OR2M4
